microRNA set: C19orf10
Species: Homo sapiens
Database: miEAA, NPInter mature

microRNAs (5):
hsa-miR-1227-3p, hsa-miR-1229-3p, hsa-miR-18a-3p, hsa-miR-18b-3p, hsa-miR-493-3p
